osteogenesis imperfecta type 14
Xenopus tropicalis, Alliance of Genome Resources disease annotations

An osteogenesis imperfecta that has material basis in mutation in the TMEM38B gene on chromosome 9q31.

Identifier: DOID:0110343
Synonyms: OI14; OI, type XIV; osteogenesis imperfecta type XIV; TMEM38B-RELATED CONDITION
Parent terms: is a monogenic disease; is a osteogenesis imperfecta
Evidence codes: IEA electronic annotation

Associated genes (1):
- tmem38b (transmembrane protein 38B): implicated via orthology, IEA based on TMEM38B (Hsa)
